MAP kinase signal-integrating kinase 2 (MKNK2)
Therapeutic Target Database, clinical trial target

Gene: MKNK2
Synonyms: Mnk2; MAPK signal-integrating kinase 2
Class: Protein kinase superfamily. CAMK Ser/Thr protein kinase family
EC number: EC 2.7.11.1
Function: Serine/threonine-protein kinase that phosphorylates SFPQ/PSF, HNRNPA1 and EIF4E. May play a role in the response to environmental stress and cytokines. Appears to regulate translation by phosphorylating EIF4E, thus increasing the affinity of this protein for the 7-methylguanosine-containing mRNA cap. Required for mediating PP2A-inhibition-induced EIF4E phosphorylation. Triggers EIF4E shuttling from cytoplasm to nucleus. Isoform 1 displays a high basal kinase activity, but isoform 2 exhibits a very low kinase activity. Acts as a mediator of the suppressive effects of IFNgamma on hematopoiesis. Negative regulator for signals that control generation of arsenic trioxide As(2)O(3)-dependent apoptosis and anti-leukemic responses. Involved in anti-apoptotic signaling in response to serum withdrawal.

Drugs by highest clinical status
Phase 2: EFT508 (inhibitor)
